Experiment (factor, cell type, genome): CTCF K562 HG19 (part 1 of 2)
Species: Homo sapiens
Database: ChEA3, ENCODE ChIP-seq library
Content: genes bound by the factor in one ENCODE ChIP-seq experiment

Putative targets (4251):
LCLAT1, TLR1, RPS3A, ZMYM6, CLOCK, ASB13, CYB561A3, ERRFI1, PKNOX2, RPS17, ZNF70, NFS1, ARL13B, SSR3, RNF220, HSPH1, SLC61A1, CRK, CEP350, ATL3, TMEM79, PAICS, MIR145, ACTR6, INTS3,
CCDC169-SOHLH2, PMF1, MIR4442, STK17B, MTF1, NOCT, EIF2S1, AP4E1, OVCA2, ZNF354B, GRK4, MAGEA12, STX18, ABCB7, YIF1A, RAB4B, FAM53A, RAD1, ANKRD13C-DT, PUS7, SPR, ZC3H15, SRXN1, KRIT1, CSK,
NDUFS6, RICTOR, SLC25A5-AS1, DELE1, PACSIN3, GSTP1, RNU4ATAC, MCIDAS, CTDSP1, HADHB, CILK1, PCDHA2, PSIP1, ATE1, DAPK1, GTF2H5, TSEN54, PARP2, ZNF576, GMFG, SDHB, ZNF490, NOP10, H2AC8, SH3BGRL3,
TMED10, KCNK5, PLCXD1, CIPC, CEBPZ, ALX4, EXOSC2, PSAT1, KDM5A, PTPN18, COPS2, FAM53B, NSMCE4A, SPC24, COX15, PDAP1, SHPK, ABHD3, ANXA2P2, CRB2, ZNF500, CDC42SE1, KLHL27, TLR10, SUFU,
RFFL, SGSM1, PPP4R2, FOXK1, MIDN, MIR3196, SMARCC2, TOB2, AHCYL1, GATAD1, GSTA1, IRF2BPL, BCL2L11, POLR3G, IL6R, TREX1, XPO5, TMSB4X, ZNF565, MAT2A, BLOC1S6, ZNF148, LTBR, CDKL3, MARS1,
NUDT15, LAMB2, MIPEP, PAXBP1, ZNF554, UBOX5, HEMK1, NAP1L4, SRRM2, ZNF555, CAND1, RAX, SNRNP200, UBA6-DT, VRK2, DNAJC4, FAM161B, FNIP2, GTF2F1, SRF, IFT172, MMP26, LIX1, MRM1, RPA2,
INKA2, RHPN1, FOSL2, RETREG2, RUFY2, TPP1, GSTA4, CARD8, KRT17, R3HCC1, RUBCN, WDR18, KIAA0513, KCNT1, HINT3, TUBG1, CEP95, MIS18A, TMX2-CTNND1, NCEH1, SLC1A4, N4BP2, VPS13C, CRYBB2P1, NBPF10,
PEMT, CORO1B, ANKRD13D, ZC3H6, RFESD, HMX2, VTA1, PTPRM, PAGE2B, INPP4A, SNAR-A6, IVNS1ABP, CERCAM, DHRS13, METTL2B, SRP14, POLR1F, ACOX3, RBM7, DVL2, IGBP1, BICDL3P, CACNG7, PCDHGC3, COG7,
RAD21-AS1, CCDC63, RBM19, MICU2, NEDD4, SRM, FANCL, BACE2, LRRTM3, SERGEF, B3GALT4, ZNF670, NPM1, USP42, SLC13A5, RILPL2, ANTXR1, TNFAIP1, MMP10, PPP1R13L, PXN, MACC1, RNF214, RPS6KB2, SEPTIN7P9,
PHACTR4, NDUFC2-KCTD14, LRRC59, CCDC7, NDUFB11, YY1AP1, GRPEL2, PRKRA, IFRD1, AGL, EIF3A, FAM199X, GTF2IRD2, LIN7B, BAK1, BAZ1B, RAD51AP2, ZNF804B, TMEM67, ITPKC, FUZ, ISOC1, GATAD2B, XRCC4, DMAC2,
SNX18, NUP35, ATP6V1H, EPM2A, GK5, PTP4A2, KDELR1, TBCE, GTF2H2C_2, ABHD1, PTPRK, ARSK, H2AC17, AAAS, STAG2, TOR1B, PLCB3, ZNF784, ABCA11P, PAH, UBAP2, GRM8, ALKBH3, ZNF300, ACBD5,
CEP83, GP2, EPB41L4A-AS1, CSTF2, SNHG4, POU5F2, POLE4, FAM161A, PCP4, IL20RB, SPTLC1, FUT4, AQP8, FLAD1, CDC123, C1S, GALNT12, IRF2, NUDT4B, SNAR-A10, MIB2, CEP152, MIR133A2, PCDHGA6, ZNF592,
GUSBP1, BMP1, CSAD, FBXO4, PRELID1, PIGW, KIF20B, ETFA, TXNRD1, RBM10, MAPKAPK3, ICAM5, DRC2, ADSL, DIRC3, SPECC1L, SPATA20, SEC23B, RRS1, SNX16, TTC22, KPNA2, WDHD1, ANTKMT, UNC50,
PHAX, CSAG1, EXPH5, ZNF212, UBE2L3, DDRGK1, EIF2B4, DNM1L, RP9P, TRAPPC6A, ART1, NT5DC1, ZFC3H1, AACS, RPS26, PIK3IP1, GPBP1, GHITM, PRSS41, RNASE8, SNX14, SUPT16H, VPS13A, UPF2, PPIP5K1,
IFITM2, SLC25A38, RAB2B, MCM10, FAM120A, PRR13, MIEF2, MIR1260B, ZDHHC1, MRPL21, GPKOW, CHRFAM7A, CCNK, POLR2F, SDR39U1, RPL13AP6, MAK16, MYO18A, ATP6V1D, PCMT1, IRAG1-AS1, DUSP18, DDX47, SEC62, CNOT7,
PCBP2, ZBTB34, ACCS, CHMP2B, GPSM2, TTYH2, TMEFF1, PELI1, TMEM242, METTL3, FAM66C, TUBA1C, STEAP2, ATP5MF-PTCD1, PMPCB, CEP135, ADAT2, PPM1A, VAMP1, CARM1, UNC13B, H2AC11, DPY19L1, CDKN3, RIT1,
USP35, SEC63, VSTM4, CTPS1, MYO5A, SPINK2, EIPR1, PARP3, CXCL2, L2HGDH, SRPRB, NSL1, FUCA2, LRRC15, SYT7, NUDT17, MTBP, FOXN2, HNRNPH2, KRABD5, KIAA1191, SLC35B1, NECAB3, POLE3, DPY19L4,
PPP1R7, GUCY2EP, ZNF230, METTL15, WDR77, CDADC1, NUP58, EML5, INTS6L, DTD1, ALKBH2, MRPL37, FAM8A1, USP39, NAT10, PPP1R14A, ITPR1, RPL26L1, SRRM3, TRIB3, GAL3ST4, NDST2, CTSC, ZNF346, GBA1,
PDIA4, DOK1, ZNF714, PCDHB13, SLC35B4, EID1, VMP1, ATP7A, DPP8, MTIF2, METTL14, TBC1D19, NFYC, CCAR2, KCNJ6, BAIAP2, HERC3, STARD5, S100Z, MITF, IRF9, ZNF292, UNC5B, CEP57L1, BLOC1S5-TXNDC5,
LUC7L3, SNAPC5, PTPRU, DSCR8, BBS2, GPR63, FLNA, PSMB4, ZNF627, CNNM4, AFG1L, NPHP4, MSH4, EDAR, DHRS7, ANKRD52, BICRA, SLC39A1, TOP1, PDS5A, SRBD1, SDCCAG8, TPGS2, ERMP1, MATR3,
LAMP1, ZNF326, EXOC2, PCDHA1, IMPDH2, ABCB10, COPG2, UBQLN4, IFT56, CPNE3, PAK6, DGKH, ERCC3, RNF32, BIRC3, CRKL, ZC3H13, DROSHA, ZNF37BP, TRAPPC2L, DTNBP1, CHAC1, ZBED5, RPL39L, IFNAR1,
CALB2, LYRM7, TBC1D9B, RBM5, BNIP3L, SNX19, UBA6, RHCG, POM121, DHRS11, ITM2C, ERICH6, FKBP3, APOBEC3F, SCG2, RAI14, IER5L, ZNF670-ZNF695, TRPS1, POLR2D, MTMR9LP, ACAD10, UBE2V2, PINK1, CEP192,
POLR2J4, CSRNP2, RAD21L1, TMEM205, MACO1, ZNF398, PMS2, VPS37D, KIF18A, COL8A2, SCARNA13, ATP5MG, SETDB2, HSD17B4, SETD4, AXDND1, SPRED2, TFIP11, N4BP2L2, MRPS15, CASTOR3P, RPL36, ARSG, COPB2, BRCA2,
SCN9A, SNRNP27, LRRC41, SMU1, LCAT, ERCC6L2-AS1, BUB1B, RPGR, IL1RAP, SH3KBP1, RWDD3, ZNF23, CHCHD1, MFAP3L, NIP7, WDR24, PCDHB7, ZNF805, FLNB, ICE2, LRFN2, MIR648, CCDC88A, SLC31A2, G0S2,
ZKSCAN8, CES3, PRR7, IFT70A, PRDX2, RNF224, ERI1, NUDT16L1, KHDC1, GSTM4, RWDD1, IDO1, TEX22, NADK2, ABCE1, UFL1, MAGEA9, SYTL1, MYCL, EHD3, MED6, CPNE2, BLOC1S5, GAS6-DT, DCDC2B,
ATF2, CAMTA2, ATXN1L, TM7SF2, APBB1, LRRC8A, USPL1, H2AC6, MBTPS2, NDUFB7, PANK2, NDUFAB1, CELF1, ASNSD1, SNAR-A5, PIGC, SLC25A11, KLHDC3, CXCL3, CTNNA2, SLC14A2, COMMD10, DCBLD1, DYRK3, ARPC3,
QRFP, STARD8, DDX46, PRNT, CARS2, SLC66A1, SNORD114-21, OAF, H4C9, CDC42EP4, PDSS2, TRAPPC11, GCH1, FANCD2, FLT3LG, CD55, TMEM11, BRMS1, ECE2, RANBP10, OPN3, GLIPR1L2, FAM78A, COASY, NCOA5,
ACTL8, NAPB, RSPO2, FBXL19-AS1, FIBP, PCDHB9, ZNF221, SLC25A48, RBM28, NR1D2, MRPS35, MINDY2, TMEM167A, AEN, GLTP, USP22, NECAP1, P2RX4, PYGO2, ARG2, ENOSF1, PCDHAC1, NME1-NME2, NCBP2, ATP5MC1,
SCO2, ELOF1, KMT2E-AS1, NSMCE1, OS9, NDUFS4, SSU72, RBSN, ZFAND4, UBE2DNL, ZNF419, TMEM161B, SNAR-A11, SLC25A45, AGFG1, FTSJ3, TGFB1, PRSS38, ASCC1, MAPK14, EIF3H, DGCR5, COQ2, NPHP1, MAP3K5,
ZC3HAV1, PHTF2, MIR22HG, PCDHGB3, MIF4GD, SNX10, NCAPG, FAM66A, SECISBP2L, RGMB, PIGL, ZMIZ1, CMC4, DNAJC30, HGSNAT, SLC75A1, CRNDE, ARMC8, NDUFAF4, FAF1, PARL, PPM1G, PRCP, DDAH2, BCKDHB,
KCNJ11, NFKBIA, ZNF785, USP3, ZNF34, EPRS1, SYN3, RDX, PTCD3, AQR, TMEM145, NQO2, PIF1, SNAI1, GUSBP4, RBM17, CT62, SPSB2, AP2B1, RPS4X, NCSTN, PDE5A, STIP1, REPS1, KANSL2,
TRAPPC4, NSG2, PIGF, ZNF280A, GRIN3B, SPRY4, PXMP4, KCTD17, PELI2, MED15, SNHG20, PEX14, UHRF2, EEF1E1, SCML2, MNAT1, DAB2, ERMN, SKIC3, ANKRD30BL, ALG5, ZNF133, ASTL, EML1, TIMP2,
HES6, PCDHGA12, MRPL23, MIR22, SPPL3, PINX1, PCDHGB2, QDPR, AKR1A1, ATOX1, U2AF1, TMEM50B, IGFBP4, CALM1, TOMM20L, MYLIP, WIPI2, DNAJA3, DYNC2I2, RNLS, SMG7, CENPV, PRSS50, BANF1, TMX4,
AGAP2, MFSD11, KAT6B, GPR156, RPF2, BRAT1, LXN, TRAF4, GSTCD, PRKRIP1, USP20, PREP, SYMPK, RFK, USP38, KAT2B, LSG1, KIF5B, PSMD11, ZNF391, ZNF562, SGPP1, CDIPT, SBK2, TRAM1,
UBE4A, FTL, KIAA1143, PBLD, MAN1B1, DNAJC27, PRKCG, ARL2-SNX15, ZNF25, NPR1, IPPK, RBPJ, HACL2, PAFAH2, KCNE2, IKZF3, DUSP23, CCDC180, CD2AP, COMMD8, LZIC, STXBP3, CEP85, RPSA, TDP2,
GALK2, EIF1AD, RBM14-RBM4, MRPS18A, FAM50B, LINC00221, FIBCD1, PRKCSH, MIR1304, ASH2L, PKD2L2, TFRC, CLSPN, GOSR1, CHMP1B, TRAPPC2, EEIG2, SHB, CHMP1A, BCL2L1, RNF139, RBM15B, ICMT, WRNIP1, KIF26B,
FNTB, CCT4, TCTN1, TCHP, THOC1, MRPL17, PET117, FAM27B, LILRB3, UQCRQ, IQCB1, THEM5, CNGA4, CEP78, MZT2A, NRG2, ESAM, PLEKHM3, MPHOSPH6, TNFRSF10A, SPAG5, RSPH4A, MRPL39, LUZP1, SLC37A1,
SP4, ARF6, RNF7, ZNF629, PARM1, TRIB1, FAM149B1, DPP7, SMAD6, DNAAF10, CPNE4, GALNT10, TEF, KIAA0319, POMT2, USP32, ZDHHC18, ABHD8, CPEB2, STX17, PICK1, ULK4P3, ASB3, PPP1R3D, EEF2K,
HAUS6, MIR4706, CISD1, SNORD115-47, RPS9, ARMCX5-GPRASP2, SRGAP3, NOL12, GXYLT1, TMEM106C, UBE2H, TRAPPC6B, SH3BGRL2, DIAPH1, MYSM1, KPNA1, SNAR-C3, TCN2, ABO, NR6A1, LINC00482, ZNF282, RPL4, NAA80, PNPLA8,
DAZAP2, LRRC28, NGDN, GLB1, ATP6V0B, GGNBP1, HACL1, TMF1, DAGLA, FANCI, NAF1, NUP43, PI4KB, SNAR-G1, KYAT1, RAB32, MLF2, MTERF1, MRPS16, FGD5, SMC1A, ZNF136, DPH7, GLB1L3, UBE2L6,
SELL, PPM1F, FBXO40, MEAK7, YEATS4, NIPA1, ZC3H7B, WASHC5, BTC, HOOK2, RPS27, COQ10B, MIR1323, TMEM100, FAM86C2P, UTP3, SLC38A6, G6PC3, MLLT10P1, TDRD12, EIF4E2, HECTD3, ACVR2B, DENR, EML3,
MFGE8, VPS25, SLC35B2, ZDHHC5, ZMYM3, SIKE1, XRCC1, ANKRD2, NXN, ZNF256, MRPL1, AP2S1, DBF4B, TLL2, CATSPERD, HACE1, SS18, COMMD4, USP2, ABHD5, MAN2C1, MIR1275, CITED4, CDC25B, NOXA1,
ANKS6, NCKIPSD, PTCD1, MTERF4, MB, MERTK, SLC25A13, MBTPS1, SNAR-H, PTGR2, PRUNE1, GUSBP2, ELP4, RGPD5, SMCHD1, FGFR4, NFATC2, CORO1C, ZNF138, LINC-PINT, SLC25A6, RPS20, NCBP1, NUP98, EREG,
MYO19, SELENOV, GPRC5B, FAM43A, MTCH2, SCO1, PCDHGB1, NFU1, FMNL3, ATP5F1C, KHDC4, CCDC163, CWC15, NOL11, UBE2Z, LMBRD2, AGBL3, TRNT1, SH3GLB1, SORL1, CHRNA5, ABHD12, NOMO3, LOH12CR2, ERCC6,
BCRP2, CNNM3, MOSPD3, SUSD4, MTFR2, BBS12, RRP8, TUBGCP3, LRRC56, NDUFB10, ZNF169, TTC9B, NDUFV1, NIT2, CENPC, SLC35A3, CDC25C, AGGF1, ASL, GBGT1, BMP8A, SLC50A1, TSLIG3C, DAGLB, YLPM1,
DPH6, WDR31, USP4, NOL9, PCNA, EEF2KMT, LPGAT1, RPL41, PRECSIT, BAHD1, GPR160, ZBTB3, DYNC1I2, MAST1, UBA2, THYN1, UCHL5, AADAT, IARS1, MAGEA9B, RNF144A, C3AR1, GYS1, TUBB6, RCAN2,
DUSP5P1, CHCHD2, SLC9A4, REXO2, MRPL38, HACD1, ENTPD3-AS1, MOSPD1, C1QBP, DCTN1, ECI1, GSS, NCAPG2, MYL11, P4HA1, SNHG15, EIF1B-AS1, NUCB1, S100A1, RAD51, SAFB, GTF2IRD2B, IL18, COXFA4L2, WFDC10A,
IFT46, DGKA, RCC1, ZNHIT1, ZNF146, BORCS5, PCDHB8, HTATIP2, ODAD3, TMEM131L, CENPBD1P, FRS2, ANKHD1-EIF4EBP3, MIR3613, PIGS, SCAF11, CLU, ZSCAN26, ZNF761, TUBGCP5, DHODH, ZNF572, NXPH3, TMX2, DEFB123,
HNRNPAB, SLC16A1, ATP6V0D1, TRAPPC3, CREB3L4, BYSL, TSTD2, E2F2, ATP5MK, F2R, MRPL13, CDKN2AIP, CAPZA2, SETDB1, CA5BP1, LEO1, CETN1, DNAJB11, EZR, CISD3, LINC00891, ESS2, UBE2K, NEK9, MRPL55,
LINS1, GTPBP4, ALG13, YJU2, WASHC2C, SUPT3H, ACO1, PQBP1, EIF3C, USP51, CATSPERT, RERE, STXBP2, RFXAP, TMBIM6, SPEF2, BACH2, APOO, ANKZF1, NAPRT, GTPBP10, CGB2, SF3A3, TATDN2, ZNRF2,
PEX12, KIFBP, ACVR1C, SNAR-A4, ZNF143, DDX18, CWF19L2, SEC23A, SH3GL1, HYKK, RPS12, POLR1A, GARS1, SFN, MFHAS1, TMED1, SOHLH2, GSTA2, RGS2, PGD, ATR, ZKSCAN5, TGM2, METTL9, MRPS33,
PCDHA4, CYTH2, NDUFAF1, SPOCD1, KLF1, TTC21B, PTGER1, FGD6, SDHAP3, MTMR8, MOB3B, TRIM41, MOB1B, TGDS, PHF24, PIR, CIZ1, BIRC2, FAM90A25P, ZNF384, TENT2, EFHD2, DUSP12, SNAR-A8, CCDC169,
NUF2, APOL1, CKAP2, UBR2, CHTOP, SYS1, DCLRE1B, FUNDC1, UBXN2B, OSGEPL1, ZNF397, RNF113A, ATXN7L1, KIF22, PSMC5, SKIL, MIR4738, STX16-NPEPL1, FHIP2A, SPAG16, DLL4, RNF114, F2RL1, ATP6V1G1, EXD1,
MAT2B, FRS3, UBALD1, MAP3K10, ZNF502, ZNF620, GDF15, KRT73, VDR, MCFD2, PGBD2, CSDE1, KCTD6, ZNF234, APEX1, LONP1, CALCRL, ASB6, MYBL1, FAM171A2, CRACR2A, NDST3, CCDC144BP, VPS18, ACP2,
HS3ST3B1, MOV10, GPCPD1, HARS1, TOM1, UBR7, MIR1233-1, UBE2D1, LMTK2, SLC25A4, HPS3, ZMAT3, KIAA0232, SEMA4C, NDRG1, TSC2, FAF2, RAB11A, PPP1CA, UGDH, MCPH1, DUSP14, GATA6, CDC14B, LIPT1,
TUBGCP6, PELP1, SLC25A10, RPLP0, GNG3, TOMM7, SFI1, DHX37, ABHD6, MIR1207, BTBD1, SMPDL3B, PCDHA3, ATP8B3, POLR1E, BTBD18, MAST3, NHSL3, PCIF1, ZC3H7A, EXOSC10, CDK17, PDS5B, KIAA0586, ZNF621,
RABGGTB, GABPB2, DPAGT1, HARS2, NUBPL, NBL1, HMGN3, ZNF883, KANSL3, FTO, WNT9B, ZNF843, NAA38, RPL34, COBLL1, SNORD52, PSEN1, TTYH1, EFHC1, MANSC1, MRPL34, NUDT21, MRPL50, MYC, PRR16,
GSTT1, ZNF140, RPL38, POLR3D, FYN, CXCL1, RNASEH2B, CYB561D2, POLR1D, MRPL19, ASF1A, SGCE, SCARA5, SOCS5, PPP1R2, RPP38, WDFY2, RANBP9, RPL36A, DENND6B, RDH13, ACAP1, MRPL16, TWF1, DNASE2,
FAM168A, MAPK8IP3, WDR6, CHGB, FKBP1A-SDCBP2, PACC1, TMEM132E, SH3GL3, QSOX1, GOLPH3L, RACGAP1, EHD2, GAMT, RANGAP1, PSMC3, PAPOLG, ARMC10, PHB2, SYNE2, RPS28, VWA1, GEMIN7, UQCC1, SNRPD1, CASP10,
HOMER1, RFC2, ERBIN, SNHG8, RPL35, SUMF1, NRBF2, UBE2O, RALGAPA1, DUSP21, UBE2Q2P1, TMED3, ALDH6A1, HNRNPUL1, HADHA, VWA5A, FAM131C, SLC37A4, ALDH7A1, LILRA6, NMU, DHRS1, RHOV, ACKR3, PTGER3,
PRKAA1, AFF1, ZNF3, ZNF837, TERF2IP, RAB8A, CA5B, SUMF2, FAM66D, SLC25A37, SFT2D1, ANTXRL, XTBD1, TRMT11, SCN2A, LDB1, ALDH16A1, TEN1-CDK3, DUSP11, RHOT2, SELENOT, ZNF746, TALDO1, OXSM, HDAC6,
PHC3, DDX52, MED22, FBXL8, PNPLA4, PDIA3, NUP160, CC2D1A, PDXK, TMEM65, CDKL1, NDC80, PCDH9, NDUFC2, AKIRIN1, PSD3, ENDOG, DSCC1, SFPQ, SELENOI, SNRPB2, MICAL1, NDFIP1, SF3B5, ABCA3,
FANCA, ULK4, ROMO1, TATDN3, NHERF1, CEBPE, ALKBH4, NLRX1, FLOT2, RAB39A, CAMK4, POLR2J3, DYNLT2, CMPK1, PIK3R3, TRIM59, LAMTOR5, RNASEH2A, NSUN3, FKBP14, TPTE2P1, EXTL3, PCDHA12, PNRC1, PGBD1,
FBXO46, SELPLG, CDK5RAP3, ARIH2, CPSF2, MORC1, RAB3B, HYCC2, ELOVL7, PRIM2, AARS2, TFPI, MIR3661, ATP5IF1, TRADD, KAT5, IRF2BP1, MIR636, SIRT4, SRD5A3, ZNF17, FAM225A, PDLIM7, MRPS18C, EPB41L2,
DNAJC11, PRPF18, NSUN5P2, NRTN, IL4I1, ARFRP1, CCNG1, MIX23, STEAP1, TMEM33, SLC37A3, HSF2BP, CAPN7, ERCC4, PRELID2, SOS1, KRT20, ENDOD1, CA8, SLIRP, ALKBH5, RELCH, FLRT3, RELT, CTR9,
ZNF586, GGA2, ANGEL1, MIR130A, MIR449C, CCT8, CYP51A1, LUZP6, CYB561D1, GUF1, POP4, HECTD2, SNX2, MORF4L2, RPL26, NFKBIL1, OAS3, ZBTB7A, MAN2A1, RND3, IER2, RPL13AP3, FTSJ1, EID2B, JADE2,
LRIF1, TSPYL6, LIN7C, SNRNP35, CDC27, TMC7, DTWD2, RCE1, SCRN3, ZNF253, TRMT10B, PRR14, DNAJC7, SSX2IP, PLIN5, WNK1, POLR2A, FAM47E, CKAP2L, SNORA17A, KCNH4, ZNF219, PCDHB10, CTPS2, ANKIB1,
MYO9A, VPS33B, GULP1, CCNB1, HNRNPK, CREBZF, ORC3, GMPS, NOP58, CRYZL1, UBE3C, SLC9A1, BDH2, ESPL1, MIS18BP1, SH3RF1, CFAP58, TNIP2, MKRN1, TSG101, CCDC14, PXDC1, LRRC8C-DT, SBDS, RANBP2,
PDCD5, LRRC27, GYG1, BEND3, VMA21, IFRD2, NCKAP1L, FSD1, MIR144, PDRG1, SLC25A30, POR, TMEM222, TEX261, ELAPOR2, BRD3, PARP1, NDUFA10, SNRPE, PBK, CCDC144NL, TTC5, EP300, SNAR-A1, NF1,
FDPS, XRCC5, ATMIN, NIPSNAP3A, HMGXB3, ATP10D, PSMD12, NOC3L, KRI1, MRPL32, SAGE1, EPHA1, TRIOBP, PPIL4, SMARCD1, GALE, PPP1R15A, SNORD60, AASDH, DPH3, PLSCR1, COQ6, DHX8, C1R, ZNF767P,
POLDIP2, BCDIN3D, RFC4, SUCLG1, CSNK1G3, SFRP4, BMS1P4, ALDH2, BBS1, ORC1, NR4A3, CEMIP, MYL9, ERBB2, ZSWIM7, CASP8AP2, BBS4, EARS2, ISL2, HNRNPH1, PCDHB2, NIBAN1, NAE1, HEXIM2, TMEM175,
GPRIN1, MDP1, SLC26A6, MYO18B, SCAMP1, CT45A1, AKR7A2, PYCR2, OXGR1, CAPRIN1, ACACA, DEF8, ZNF593, GAB1, TBX6, IL12A, DNAJC18, GRAMD1C, VIPR1, DDX5, SNX9, VPS4A, MCM8, ZNF815P, RNF11,
CAD, LMO1, WNT11, ZFAND5, FMNL2, MAP4K2, RSAD1, BOLA3, KBTBD4, VEZT, MGAT2, ZNF776, INO80D, ZNF564, YDJC, KCTD19, KIF5A, RBM48, NCKAP1, ATM, ARRB2, GAPVD1, OR2A14, HIF1AN, TIFA,
SMG8, CETN4P, GUK1, RHBDD2, DNAJC27-AS1, TMEM35B, ZC3H4, KRT8, SLC5A5, SDC1, RPL35A, PGAP3, SMG9, PACRGL, PIGY, CTDP1, FKBPL, SCNM1, SASS6, GUCY1B2, SNAR-A12, RNF19B, CALHM5, DPEP3, PAIP2B,
COMMD2, GOLGA2, RPL22L1, B4GALNT1, SNAR-A9, DENND2C, HTR1E, POLR1H, SARAF, GALNT16, SHOC2, XPO1, COA5, THAP3, IDH3G, ZSWIM8, NXPH1, SPG7, N4BP3, GLRX, SLC25A51, H4C4, HAPLN2, DNAJC12, MFSD6L,
TRPC2, POFUT2, STAG1, JUNB, MRPL12, SEMA3G, MARCHF5, IFI27L2, GPR19, PIGO, RBM34, CYRIB, RNF216P1, CRLF3, ZNF786, GNAS, WDTC1, RCC2, PPP3CC, C2CD3, EIF3CL, CASP2, HIBCH, DNA2, SEC61B,
IRAK1, APBA3, DOCK8, HCN3, AAMP, FTCDNL1, RAD51C, LYRM2, PCDHB15, TMBIM4, GLA, MRPS30, GRIK4, SMTNL2, ABCA2, HINT1, LRR1, ZNF589, WDR81, PRORP, PRDX5, TNS1, COX8A, RNF2, AREG,
STX8, TTC32, TSC22D3, MSL3B, PSMC3IP, RNF217-AS1, TESK2, SLC7A11, CAB39L, PIGP, BUB1, CAMK2D, ROR2, IKBIP, CHN1, AKAP17A, CPSF3, ALAD, PXYLP1, HAX1, EEF1A2, DDX19B, KATNAL1, GSE1, KIF9,
GAA, MTF2, DHTKD1, SLC35G2, BLCAP, IMP3, PPT1, STK4, IFT20, PSME3, YTHDF2, HEATR5B, CTHRC1, STAM2, ZBBX, MTFR1, BTD, PKM, GPR176, EIF1B, IMPA1, FAM185A, HIRIP3, MRPL53, BTBD10,
FBXW11, PMS2P5, SLC25A16, NDUFV3, INPP5F, MFN1, ZNF28, COMTD1, ASB8, DOP1A, RP9, DHX40, SNAR-C4, TADA1, CPSF1, KATNIP, NSUN5, CHEK2, INTS12, TUBB4B, CNIH1, PLA2G3, HDAC2, DNMT3B, HEPH,
LRRC36, MRPL52, MIR718, TRUB1, NF2, CDC73, RAD9A, PTPN1, TRPM7, MICALL1, PIGU, ACBD4, TBX1, DYNLT2B, SLC25A15, H6PD, DTWD1, C2CD5, MARCHF3, DCTN5, MIR184, ELOVL3, FRMD6-AS1, POLA1, ECHDC2,
SLTM, AMD1, SYCP2L, MIR301B, HSPA4, SNAR-B2, TMCO1, RHOC, CATSPERG, FADD, LMLN, TMED7, ZNF354A, FBXO15, TMX1, HS1BP3, SNHG11, AP2A2, PALM3, PIPOX, NOMO2, ESCO1, ZDHHC7, AIF1L, RBL1,
IFI6, SMYD5, PIGG, ZBTB49, SNAR-A13, METTL18, CENPM, KBTBD7, FOXA3, YARS2, SAMD8, NFX1, MLF1, PMF1-BGLAP, ELOVL5, ESYT1, BARX2, TMT1B, TUBE1, LMNB2, HSF2, FAM86B2, SLC25A5, CT45A2, DNMBP,
MYH10, IFNGR1, RFC3, ABCD2, RNF43, VPS37A, VHL, DDX60L, DARS2, EXOSC1, ZNF276, FKBP1A, TXNRD2, PDCD10, PSMG3-AS1, NFE2L2, MOGS, GPER1, TRO, VPS45, ECD, OST4, ERAP1, ZC3HC1, SNHG12,
RPL36A-HNRNPH2, CHD9, OSBPL6, MALL, TMEM167B, TPCN1, HPCA, XXYLT1, OGDHL, PCSK6, NKIRAS1, GRSF1, ATG12, RTN4IP1, SHTN1, FASTKD5, UBFD1, TCIRG1, SFT2D3, TTC7B, TOR2A, MED10, TYW1B, WARS2, PPP1R37
